Organism: Homo sapiens
Source: Orphanet rare diseases and associated genes

Associated genes (1):
- THAP1 (THAP domain containing 1): disease-causing germline mutation(s), PMID:20301334

Disease: Primary dystonia, DYT6 type
A rare genetic movement disorder characterized by dystonia affecting at first an upper limb, less frequently beginning in the head and neck region, before slowly spreading to other locations. The clinical spectrum, like age of onset, is variable with focal, segmental, or generalized distribution, but cranial involvement with speech difficulties and cervical involvement are typical, whereas lower limbs are often spared. With progression of the disease, many patients suffer from generalized dystonia while mostly remaining ambulatory.
Identifier: ORPHA:98806
Parent terms: is a Generalized isolated dystonia
